Organism: Homo sapiens
Source: Rat Genome Database disease ontology annotations
Evidence codes: IAGP association of genotype and phenotype

Genes annotated directly (1):
- FLRT3 (fibronectin leucine rich transmembrane protein 3): IAGP from OMIM

Disease: hypogonadotropic hypogonadism 21 with or without anosmia
A hypogonadotropic hypogonadism that has material basis in heterozygous mutation in the FLRT3 gene on 20p11, sometimes in association with mutations in other genes.
Identifier: DOID:0090093
Synonyms: HH21
Parent terms: is a autosomal dominant disease; is a hypogonadotropic hypogonadism; is a Olfaction Disorders
